MPT_INCREASED_REPRODUCTIVE_SYSTEM_TUMOR_INCIDENCE
Mus musculus, MSigDB 2026.2.Mm, tumour phenotype ontology

greater than the expected number of tumors originating in the reproductive system in a given population in a given time period

Exact source: MP:0010287

Members (55):
- Dclre1a (DNA cross-link repair 1A)
- Ndrg2 (N-myc downstream regulated gene 2)
- E2f1 (E2F transcription factor 1)
- Cdc73 (cell division cycle 73, Paf1/RNA polymerase II complex component)
- Ccdc80 (coiled-coil domain containing 80)
- Smad4 (SMAD family member 4)
- Eaf2 (ELL associated factor 2)
- Helq (helicase, POLQ-like)
- Lats1 (large tumor suppressor)
- Cdkn1a (cyclin dependent kinase inhibitor 1A)
- Sav1 (salvador family WW domain containing 1)
- Cdkn1b (cyclin dependent kinase inhibitor 1B)
- Cdkn2c (cyclin dependent kinase inhibitor 2C)
- Tsc1 (TSC complex subunit 1)
- Men1 (multiple endocrine neoplasia 1)
- Htatip2 (HIV-1 Tat interactive protein 2)
- Mcm9 (minichromosome maintenance 9 homologous recombination repair factor)
- Rint1 (RAD50 interactor 1)
- Atm (ataxia telangiectasia mutated)
- Cdk5rap2 (CDK5 regulatory subunit associated protein 2)
- Trp53 (transformation related protein 53)
- Cop1 (COP1, E3 ubiquitin ligase)
- Msh5 (mutS homolog 5)
- Fancf (Fanconi anemia, complementation group F)
- Tom1l2 (target of myb1-like 2 (chicken))
- Msh6 (mutS homolog 6)
- Fbxo4 (F-box protein 4)
- Cul9 (cullin 9)
- Ar (androgen receptor)
- Cables1 (CDK5 and Abl enzyme substrate 1)
- Fzr1 (fizzy and cell division cycle 20 related 1)
- Inha (inhibin alpha)
- Msmb (beta-microseminoprotein)
- Sirt2 (sirtuin 2)
- Ldah (lipid droplet associated hydrolase)
- Sf1 (splicing factor 1)
- Trim37 (tripartite motif-containing 37)
- Pten (phosphatase and tensin homolog)
- Mlh1 (mutL homolog 1)
- Dnd1 (DND microRNA-mediated repression inhibitor 1)
- Msh2 (mutS homolog 2)
- Bap1 (Brca1 associated protein 1)
- Atad5 (ATPase family, AAA domain containing 5)
- Sptbn1 (spectrin beta, non-erythrocytic 1)
- Kitl (kit ligand)
- Nkx3-1 (NK3 homeobox 1)
- Stk11 (serine/threonine kinase 11)
- Pcsk6 (proprotein convertase subtilisin/kexin type 6)
- Foxo3 (forkhead box O3)
- Acp3 (acid phosphatase 3)
- Mcm8 (minichromosome maintenance 8 homologous recombination repair factor)
- Fen1 (flap structure specific endonuclease 1)
- Nr0b1 (nuclear receptor subfamily 0, group B, member 1)
- Nbn (nibrin)
- Fshr (follicle stimulating hormone receptor)
